Disease: anodontia
Species: Drosophila melanogaster
Database: Alliance of Genome Resources disease annotations
Description: A tooth disease that is characterized by complete absence of permanent teeth.
Identifier: DOID:13714
Synonyms: complete absence of teeth; developmental absence of tooth; selective tooth agenesis with or without orofacial cleft; total anodontia of permanent and deciduous teeth
Parent terms: is a tooth agenesis
Child terms with annotated genes: hypomyelinating leukodystrophy 7 (1); Axenfeld-Rieger syndrome type 1 (1); solitary median maxillary central incisor (1); Schopf-Schulz-Passarge syndrome (1); hypohidrotic ectodermal dysplasia (5); tooth and nail syndrome (1)
Evidence codes: IEA electronic annotation

Associated genes (3):
- ci (cubitus interruptus): implicated via orthology, IEA based on GLI3 (Hsa)
- Dr (Drop): implicated via orthology, IEA based on MSX1 (Hsa)
- Polr3G (RNA polymerase III subunit G): implicated via orthology, IEA based on POLR3GL (Hsa)

Further genes annotated to more specific terms (9):
- Ptx1 (Ptx1)
- Polr3A (RNA polymerase III subunit A)
- Wnt10 (Wnt oncogene analog 10)
- hh (hedgehog)
- pan (pangolin)
- Traf6 (TNF-receptor-associated factor 6)
- key (kenny)
- cact (cactus)
- egr (eiger)
